microRNA set: positive regulation of interleukin-1 alpha production (GO:0032730)
Species: Mus musculus
Database: miEAA, GO Annotations indirect mature

microRNAs (7):
mmu-miR-3089-5p, mmu-miR-1195, mmu-miR-5135, mmu-miR-216b-5p, mmu-miR-1199-5p, mmu-miR-1896, mmu-miR-210-3p
